# gonadotrophin-releasing hormone neuronal migration to the hypothalamus

Organism: Sus scrofa
Source: Gene Ontology annotations
Aspect: biological process
Evidence codes: IEA electronic annotation

The directional movement of a gonadotrophin-releasing hormone producing neuron from the nasal placode to the hypothalamus.

Genes annotated directly: involved in, IEA (6):
NDNF NRP1 NRP2 SEMA3E PLXNA3 PLXNA1

Identifier: GO:0021828
Synonyms: gonadotropin-releasing hormone neuronal migration to the hypothalamus
Parent terms: is a neuron migration; is a hypothalamic tangential migration using cell-axon interactions; part of hypothalamus gonadotrophin-releasing hormone neuron development
